microRNA set: chr2 8392449 8432796
Species: Arabidopsis thaliana
Database: miEAA, miRBase Cluster precursor

microRNAs (3):
ath-MIR156g ath-MIR5632 ath-MIR5012
